microRNA set: regulation of the force of heart contraction (GO:0002026)
Species: Homo sapiens
Database: miEAA, GO Annotations indirect mature

microRNAs (172):
hsa-miR-6776-5p hsa-miR-335-3p hsa-miR-3132 hsa-miR-548bb-3p hsa-miR-548x-3p hsa-miR-4659a-3p hsa-miR-4766-5p hsa-miR-6823-5p hsa-miR-548ah-3p hsa-miR-181a-5p hsa-miR-6875-3p hsa-miR-1825 hsa-miR-642a-3p hsa-miR-3612 hsa-miR-3924 hsa-miR-26a-5p hsa-miR-6778-3p hsa-miR-4668-3p hsa-miR-548am-3p hsa-miR-507 hsa-miR-6847-5p hsa-miR-548d-3p hsa-miR-1827 hsa-miR-410-3p hsa-miR-103a-2-5p
hsa-miR-4282 hsa-miR-6888-5p hsa-miR-4267 hsa-miR-153-5p hsa-miR-513a-3p hsa-miR-4443 hsa-miR-642b-3p hsa-miR-194-3p hsa-miR-588 hsa-miR-197-5p hsa-miR-5685 hsa-miR-599 hsa-miR-3135a hsa-miR-4701-5p hsa-miR-512-3p hsa-miR-6733-5p hsa-miR-1281 hsa-miR-181c-5p hsa-miR-4795-5p hsa-miR-6715b-5p hsa-miR-5011-5p hsa-miR-3613-3p hsa-miR-3148 hsa-miR-185-5p hsa-miR-3155a
hsa-miR-3153 hsa-miR-3163 hsa-miR-4435 hsa-miR-4775 hsa-miR-5582-5p hsa-miR-181b-5p hsa-miR-4711-5p hsa-miR-4716-5p hsa-miR-3150b-3p hsa-miR-130a-5p hsa-miR-122-5p hsa-miR-6733-3p hsa-miR-590-3p hsa-miR-548aj-3p hsa-miR-5693 hsa-miR-1226-3p hsa-miR-4286 hsa-miR-548h-3p hsa-miR-548s hsa-miR-302d-5p hsa-miR-1-3p hsa-miR-107 hsa-miR-199b-5p hsa-miR-23c hsa-miR-6826-3p
hsa-miR-4269 hsa-miR-1305 hsa-miR-767-5p hsa-miR-211-3p hsa-miR-6754-5p hsa-miR-1297 hsa-miR-338-3p hsa-miR-3155b hsa-miR-4262 hsa-miR-411-5p hsa-miR-5190 hsa-miR-484 hsa-miR-4650-3p hsa-miR-146a-3p hsa-miR-4692 hsa-miR-340-5p hsa-miR-3622a-5p hsa-miR-4659b-3p hsa-miR-4742-5p hsa-miR-6823-3p hsa-miR-4270 hsa-miR-6822-3p hsa-miR-9500 hsa-miR-569 hsa-miR-8057
hsa-miR-30a-5p hsa-let-7a-5p hsa-miR-30c-5p hsa-miR-6795-3p hsa-miR-3606-3p hsa-miR-4690-3p hsa-miR-6794-3p hsa-miR-29a-3p hsa-miR-4755-3p hsa-miR-4784 hsa-miR-6778-5p hsa-miR-10a-5p hsa-miR-6124 hsa-miR-4714-3p hsa-miR-6499-3p hsa-miR-3160-5p hsa-miR-1233-5p hsa-miR-190a-3p hsa-miR-650 hsa-miR-7847-3p hsa-miR-500a-5p hsa-miR-6739-5p hsa-miR-7-5p hsa-miR-3161 hsa-miR-575
hsa-miR-494-3p hsa-miR-23b-3p hsa-miR-197-3p hsa-miR-557 hsa-miR-23a-3p hsa-miR-4524b-3p hsa-miR-6755-5p hsa-miR-4514 hsa-miR-302b-5p hsa-miR-769-5p hsa-miR-760 hsa-miR-6804-5p hsa-miR-548ac hsa-miR-3065-3p hsa-miR-4699-3p hsa-miR-4778-3p hsa-miR-548ae-3p hsa-miR-100-5p hsa-miR-4639-3p hsa-miR-548z hsa-miR-4423-3p hsa-miR-4465 hsa-miR-548c-3p hsa-miR-2114-3p hsa-miR-3978
hsa-miR-26b-5p hsa-miR-501-5p hsa-miR-4683 hsa-miR-3187-3p hsa-miR-29c-3p hsa-miR-181d-5p hsa-miR-29b-3p hsa-miR-99a-5p hsa-miR-4668-5p hsa-miR-199a-5p hsa-miR-513c-3p hsa-miR-593-5p hsa-miR-4524a-3p hsa-miR-6832-5p hsa-miR-4676-5p hsa-miR-127-3p hsa-miR-4781-3p hsa-miR-500b-3p hsa-miR-548aq-3p hsa-miR-3912-3p hsa-miR-548j-3p hsa-miR-4441
